microRNA set: DIABLO
Species: Homo sapiens
Database: miEAA, NPInter precursor

microRNAs (1):
- hsa-mir-24-1
